Organism: Dictyostelium discoideum
Source: Gene Ontology annotations
Aspect: cellular component
Evidence codes: IBA biological aspect of ancestor; IEA electronic annotation; ISS sequence or structural similarity

Genes annotated directly (5):
- rps3a (40S ribosomal protein S3a): part of, IEA
- rps11 (40S ribosomal protein S11): part of, IBA; IEA
- rpsA (40S ribosomal protein SA): part of, IBA; IEA
- rps15a (40S ribosomal protein S15a): part of, ISS; IBA
- rps19 (40S ribosomal protein S19): part of, ISS; IBA

Genes annotated directly: part of, IBA (25):
rps13, rps3, rps14, rps30-2, rps17, rps24, rps10, rps29, rps27, rps28, rps9, rps16, rps30-1, rps4, rps21, rps7, rps5, rps25, rps8, rps12, rps2, rps15, rps26, rps23, rps20

GO term: cytosolic small ribosomal subunit
The small subunit of a ribosome located in the cytosol.
Identifier: GO:0022627
Parent terms: is a small ribosomal subunit; part of cytosolic ribosome
